Organism: Homo sapiens
Source: Enrichr library Rummagene signatures
Set type: gene sets mined from supplementary tables of open-access papers
Resource: https://rummagene.com/

Labelled up (23):
- CCND1 (cyclin D1)
- REPS2 (RALBP1 associated Eps domain containing 2)
- SLC25A4 (solute carrier family 25 member 4)
- RANBP9 (RAN binding protein 9)
- TRAF6 (TNF receptor associated factor 6)
- SP1 (Sp1 transcription factor)
- RAF1 (Raf-1 proto-oncogene, serine/threonine kinase)
- YWHAG (tyrosine 3-monooxygenase/tryptophan 5-monooxygenase activation protein gamma)
- SRC (SRC proto-oncogene, non-receptor tyrosine kinase)
- SMARCA4 (SWI/SNF related BAF chromatin remodeling complex subunit ATPase 4)
- IDE (insulin degrading enzyme)
- MAPK1 (mitogen-activated protein kinase 1)
- PIAS4 (protein inhibitor of activated STAT 4)
- FLNA (filamin A)
- KAT2B (lysine acetyltransferase 2B)
- NR5A1 (nuclear receptor subfamily 5 group A member 1)
- TRAF2 (TNF receptor associated factor 2)
- TRIM29 (tripartite motif containing 29)
- PXN (paxillin)
- AKT1 (AKT serine/threonine kinase 1)
- GSK3B (glycogen synthase kinase 3 beta)
- FOS (Fos proto-oncogene, AP-1 transcription factor subunit)
- CCNE1 (cyclin E1)

Set: PMC8966196-12943 2022 1542 MOESM3 ESM.xlsx-Table S5 PCa LN Metastasis UP-Unnamed 5
Study: PMC8966196
